microRNA set: Dtwd2
Species: Mus musculus
Database: miEAA, miRTarBase mature

microRNAs (2):
mmu-miR-139-5p, mmu-miR-5135
